Organism: Xenopus laevis
Source: Xenbase phenotype annotations

Genes whose perturbation gives this phenotype (3):
- dsp.L (desmoplakin L homeolog): morpholino injection PMID:30935896
- wnt8a.L (Wnt family member 8A L homeolog): mRNA injection PMID:35372345
- dsp.S (desmoplakin S homeolog): morpholino injection PMID:30935896

Phenotype: abnormal fin morphology
Any unspecified morphological anomaly of the fin, such as, for example, abnormal shape or colour.
Identifier: XPO:0101937
Synonyms: abnormal morphology of fin
